Curated Gene Ontology annotations of one organism
Evidence codes: ISS sequence or structural similarity

endoplasmic reticulum membrane (cellular component, GO:0005789)
- SEC11 (Signal peptidase complex catalytic subunit SEC11): located in, ISS

vacuolar membrane (cellular component, GO:0005774)
- VDBG_09414 (Vacuolar membrane protease): located in, ISS

signal peptidase activity (molecular function, GO:0009003)
- SEC11: enables, ISS

Organism: Verticillium alfalfae VaMs.102
